Organism: Homo sapiens
Source: Gene Ontology annotations
Aspect: biological process
Evidence codes: IEA electronic annotation; ISS sequence or structural similarity

Genes annotated directly (1):
- SPHK2 (sphingosine kinase 2): involved in, ISS; IEA

GO term: positive regulation of mast cell activation involved in immune response
Any process that activates or increases the frequency, rate, or extent of mast cell activation as part of an immune response.
Identifier: GO:0033008
Parent terms: is a positive regulation of immune effector process; is a positive regulation of mast cell activation; is a positive regulation of immune response
Regulates: positively regulates mast cell activation involved in immune response
